Gene set: INTRACELLULAR NON-MEMBRANE-BOUNDED ORGANELLE
Species: Homo sapiens
Database: Enrichr library COMPARTMENTS Curated 2025
Set type: proteins located in a subcellular compartment
Resource: https://compartments.jensenlab.org/Search

Genes (999):
TEC, MMS19, H2AB1, ABLIM2, TPT1, ERCC4, CFAP410, FXR2, HSD17B13, PDLIM1, STMN1, TRIP10, SKI, RAD9A, ERI1, LIMK2, UVRAG, HMGB1, LCK, SIRT7, TNIK, BSCL2, BCL2L1, CYLC1, RAP1B,
CETN1, RPS15A, PARD6A, ICE1, LLPH, INTS7, H2AC11, CORO1A, ACTR2, CHTF8, GAN, PGM5, RNF40, RTF2, USP33, ECPAS, TGFB1I1, MORF4L1, RAN, PUM2, POLA2, CDC16, CHTF18, RAB34, PIH1D1,
PPP2CA, RPL38, ZFAND1, PAXX, RIPOR2, RRS1, NUP62, TEX264, MVB12A, NSMCE2, TRPC4, SYMPK, ZNF346, PANO1, DAZAP2, PLSCR1, MPHOSPH9, TOR1A, MFAP1, MRPL47, XRCC1, PCNX4, RPL14, CEP135, FNBP1,
SKIC8, TNNT1, NUBP2, BCL10, PYROXD1, HTATSF1, ARMC9, PCGF2, RAD51B, MASTL, POLR2L, IKZF1, DDX1, LRRC45, GPATCH11, PARPBP, MID2, CCDC8, RASSF1, INIP, RFWD3, BTBD2, RNF168, H2AC20, TTL,
ACTA2, CECR2, RPP14, SLX1A, CLMP, BCL11B, PLEKHN1, BIRC6, CEP112, RCC2, RPL30, PLEK2, HMCES, PRKAR2B, RBP1, GATAD2A, SRPRB, MRPL48, CORO1C, STK35, ANKRD26, CGAS, LAS1L, PTPN3, TTLL6,
SALL1, USP50, ZFP36, MRPS21, CBFA2T3, MDFIC, TINF2, DEDD2, BUB3, ILF2, KRT84, UVSSA, POLR1F, DDX18, RPS2, ANXA2, BUB1, KPTN, NME7, RPS10, KRT71, HMGA1, EIF6, POLR2E, ANAPC16,
MRM2, ANP32E, YTHDF1, CDKL5, USP17L25, EIF4ENIF1, H2BW2, ZFP69B, EHMT2, FANCM, H2AC12, NUDT19, G3BP1, LDLR, HELQ, CBY1, MRPL30, ARHGDIB, PRIM1, CKAP4, MRPS18B, SPART, CEP295, PRP4K, MRPS6,
CCDC18, CNOT12, HLCS, VPS13A, MRPS22, MRPS18A, POLD1, CDC25B, SQSTM1, L3MBTL1, MPP2, EML3, CBX7, ARL8B, H2BC17, MTBP, HSF2BP, DHX30, PA2G4, RADIL, TNRC6A, KRT82, ESCO1, CCDC15, TCHH,
TESK1, SSX2IP, ODF2L, DHX37, TENT5C, PHF12, RPL36A, LYST, AFG2B, RPS19, LANCL2, MRPL36, SSH1, H1-1, ALPK3, STOML2, TPPP, AMOTL2, RFC3, MRPS17, IPO4, ADARB1, CIMIP2C, NSUN4, RBM4,
PXDNL, USP17L24, ARHGEF2, ELL, GARRE1, RNF135, MBNL1, TRIM63, INO80, MRPL32, IFT122, RAB6C, STOM, HSPA6, ALS2, PPP2R1A, H3C13, PHF1, RFC2, CFAP77, CDC42SE1, RACGAP1, ELAC2, CCDC85B, RIGI,
MRPS5, WDR76, PRIM2, MRPL49, H1-3, CCNB1IP1, CDC20B, FAM47E-STBD1, TBCCD1, CSAG1, TSKS, SMCHD1, CCSAP, H2BW1, POP5, DCLK2, AJUBA, ALOX15, FAM184A, ZCCHC4, TFAM, DLGAP2, DCUN1D5, MSN, CDCA2,
B9D1, LPXN, SUV39H2, GEMIN4, TMEM67, IPO5, MPLKIP, MRPL34, ERCC2, CIDEC, MYADM, HASPIN, ALPK1, PABPC4, GIMAP7, DNAAF1, ENKUR, BEND3, H2BC21, RPL22, SCO1, TEP1, PARN, CPLANE2, CORO2B,
NEK11, DAPK1, MRPL18, MYBPHL, RASSF3, RPUSD4, PNPLA3, CTSG, CDC27, BNIP2, POC1A, MRPS2, TRIOBP, SMN1, SGCD, CFAP210, H2BC18, SCCPDH, LMNA, CHAF1A, MRPL50, POC5, RPTOR, MTERF4, MAP6,
TTC12, IGF2BP1, CCDC77, CBX8, SPIN4, MRPS14, CNOT1, DLC1, NCKAP5L, SPATC1, MTA3, APOBEC3H, APLF, PISD, MRPL21, BRSK2, STARD13, MRPL45, CEP89, QKI, HSPB1, CAPN6, CCDC116, H2AC6, OBI1,
ZNF827, MEAF6, BEX4, MRPL58, PNO1, MBD5, CABYR, ENTR1, CCDC57, RMDN3, ARHGDIA, RNF19A, ITPKB, RPS14, RAB18, H2AC25, UNC119, CCDC38, CEP44, SINHCAF, PUM1, HDAC3, CTDP1, RPUSD3, DRC3,
CCDC28B, ZFYVE19, UTP20, ZNF804A, SPINDOC, LARP1, ABL2, MTCL2, NR0B2, PHLDA1, LDAH, BRD8, CACNA1S, RPSA, LATS1, MRPL12, CIAPIN1, KLK6, FAF2, KRIT1, POLE, CEP78, DAPK3, DAAM1, SPDL1,
SLC30A9, BOD1, CHKA, PHF8, FBXO28, MYH14, POF1B, MATCAP1, CIB1, H2BC13, WTIP, PLEKHA7, SSNA1, CUL5, CENPV, DHX36, IFFO1, VCX, TRIM25, CERKL, CEP126, EIF3E, RPL35A, H2BC5, PKP4,
TRIM71, MRPL42, SNPH, PHF2, RPS13, CEP55, UBQLN4, LRRC26, APOBEC3G, SF1, SPATA7, MTPN, CLEC3B, ECT2, BRD2, PRPF19, WIPI1, RPL11, TNNT3, ATXN2, ABL1, POLE4, SCO2, MAEA, MRPL17,
BUB1B, REEP2, USP17L30, FASTKD5, MRPL54, TCIM, GTF2H5, ACSL4, SCYL1, ATAD5, MRPL10, HLA-DRB1, CNTROB, ALKBH2, LOXL2, H2BC26, AKAP8L, H2BC12, RRP9, MRPL35, GYPC, AMOT, CDK8, EIF4E2, NSUN2,
RBM19, HRNR, MRPL4, EIF4A1, TTC19, XRCC2, VPS4A, CIDEB, TLN2, TUBB4A, CCT7, USP17L26, ANKRD17, IRGC, MIB1, CATIP, TBC1D31, MRPL43, HECW2, NPPC, WASF3, TMSB10, UQCC2, HIRA, FIGNL1,
RBBP6, GRSF1, RNF20, ZFP36L1, RPGRIP1L, DZIP1L, MSL2, H2AB2, TONSL, PSEN1, MTA1, RPS3, RPL21, HILPDA, EIF2AK4, ANXA11, RFC4, CFAP20, NOX4, MRPL44, HSD17B10, SLC16A1, TRAPPC12, ETAA1, SNCA,
GRAMD2B, MRPL20, PML, CCDC117, MBD4, PEAK1, CIP2A, PLA2G4C, CCT2, RPS12, DCLRE1B, DNM2, DLG1, NFRKB, RAP1GAP2, PFN1, TTC17, PPP2R5C, BANF1, BLOC1S2, CDPF1, FERMT1, PROSER3, RBMX, ZNFX1,
TCP11L1, TBCK, SH3PXD2A, MAPK3, NOL3, TP53BP1, SRCIN1, KLHDC3, RPL10L, SPIDR, FYB1, S100A9, MRPS30, RIPK2, CCDC78, EFHB, MRPL24, CCIN, CHMP2B, CDC42SE2, MRPL15, PRMT5, ARL8A, ZFYVE26, UPP2,
SPICE1, RFC5, SLX1B, ARL4A, HERC2, IFIT5, AHCTF1, RBM4B, SNX10, MRPS16, ATP2A1, POLL, PELI1, TEX9, CORO1B, CUL3, SCLT1, MRPL46, SRP19, PACRG, USP17L28, VCP, LMBR1, DDX27, CCAR2,
TBL1XR1, FASTKD2, DZANK1, CARM1, SPRTN, RPL18A, SAMHD1, RABL2B, ARHGAP24, BIN2, TBC1D7, H2BC14, TOP2B, CENATAC, ADPRS, NINL, KRT4, CEP76, EVI5, UTP25, PARP9, LIMD1, NOM1, TRIM21, SYNGR2,
GTF2B, YTHDF3, FAM110A, USP17L29, XRCC4, POLR2K, CEP95, DNAJB6, KIAA1217, FBXW7, TASOR, MRPL39, INO80C, UBR5, RPL10A, JTB, SGO1, CPSF6, HAUS2, CETN2, PSEN2, ATAT1, ANAPC5, TFPT, COPS5,
ZRANB3, H2AC21, RBPMS2, ZNF385A, MPV17L2, SDCBP, FLCN, ZPR1, INPP5E, TIA1, ERCC6L2, CADPS2, PLA2G3, MKS1, HAUS4, CHAF1B, CCDC69, RHOF, ATXN2L, TRIM55, SIPA1L3, CCDC112, ENDOV, RPS9, TRIM54,
CTCF, CDK2, RBBP8, METTL18, LZTS2, TCP1, ZNF83, CENPF, CLIC5, EML1, CCP110, FAM161B, PRKACB, AK8, RITA1, MAD1L1, PKP1, ISG20, LRRC49, ACKR2, ICE2, UBE2G2, OR2A4, KIZ, CIRSR,
JMJD6, H2AC19, MRPL14, CFAP161, CIMIP2B, MRPS11, CARMIL2, STARD9, ARHGEF7, MRPL38, RAD18, KAT2B, SCTR, CEP104, PADI2, NOD2, TRAIP, WNK1, DHRSX, ASF1B, SDCBP2, AFG2A, CCT4, MAP3K11, POLK,
AIFM2, NFS1, MEX3A, SPATA18, VPS13C, OASL, CDK6, YBX1, H2AC7, ANLN, MRPS18C, SPAST, EED, CLTCL1, MTG1, IGF2BP3, LIMCH1, KLHL1, USP17L27, GMNN, UFL1, HIPK2, NBDY, HAUS6, SLC19A1,
SNTB2, WBP2, TEFM, HNRNPL, UMOD, HP1BP3, MAD2L1, IKBKG, USP20, ALMS1, COPS9, H2BC12L, MVP, MRPL37, SIMC1, DCDC1, CCDC102B, POLR1H, POLD2, RPL8, SETX, MRPL16, SNX4, MARK2, HMG20B,
H2AZ1, AUP1, NRDE2, ABHD5, RHNO1, INTU, SHFL, MCRS1, SS18L1, BCL11A, MRPL9, MEX3B, RPL37, CCDC61, TLK2, EBF4, ALOX15B, RBM20, RAB5C, ARFGEF1, MCRIP2, PKHD1, ZNF655, SPAG8, POLD3,
RPL29, MRPL3, CCDC22, CUL7, GIT1, BBS4, PPP1R7, RIBC2, MNS1, BAIAP2, TBL1X, CHAMP1, SELENOS, CEP97, INTS3, APOBEC3F, WRAP53, MRPS33, POLA1, POGZ, PPP1R35, POLE2, MAP2K2, PRAME, PRIMPOL,
MAPK15, POLR2H, DYNLT3, TMPO, PARP4, CFAP144, GSK3B, FLYWCH1, SBDS, FAM107A, RPS15, RPL39, SNTG2, PFN2, RPS27, LPCAT1, CES1, SKIC3, DNAJB4, GEN1, NCKIPSD, FAM161A, GBP1, CDK2AP1, H2BC9,
RNF103-CHMP3, PPP2R3C, WDR75, POC1B, OSBP, ANKRD53, DPEP2, KLHL2, PRDM10, CRACR2A, H2BC4, CIAO1, CDK10, ESCO2, KLHL21, NASP, DCAF12, MDM2, MRPL53, PTPN23, RRAD, JAKMIP1, HMGXB4, ACSL3, ING3,
MTG2, DNMT3A, H1-2, EXOC4, SETDB1, TPR, H3C7, HAUS5, H2AC14, ITPKA, CDKN2A, BCAP31, DFFA, CIB2, PROC, DCXR, RBPMS, RABEP2, RTRAF, APOBEC3D, MAP10, HSPA1B, DENND2A, PPP1CC, CIAO2B,
MAP9, MRPL51, CYB5R3, NEBL, CEP41, MRPS10, PXDN, SPOUT1, LDAF1, WDR12, ILK, STK38, VPS4B, MRPL41, PNMA1, FSCN1, ERCC1, H3-5, PHF14, GNAI2, MRPL33, PUM3, BUD31, RPL41, S100A12,
DONSON, RPS20, SPC25, ATXN7, SLC2A1, MCRIP1, EIF3B, FES, RADX, TRRAP, MRPL52, CCT5, RMDN1, ACTR5, ZW10, TNNI2, HSPA1A, AKAP14, RPL27A, MORF4L2, DSCC1, MTSS1, ARL2BP, PNRC2, ODAD2,
SLFN11, MAU2, SSBP1, DGAT2, RAD51C, FMN2, RPL32, CENPB, CCHCR1, SMC1B, RASSF2, RPL31, DIS3L2, TBC1D30, TRUB2, TRMT10C, KLHL5, RPS8, CLSTN3, SRPK1, RBFOX1, RTTN, ACTG2, TRIM5, TNNC2,
EP400, FER, RPL37A, FBH1, DNM1L, TWNK, ZFYVE1, CCT6A, MRPL19, MRPL11, PRMT2, TMEM214, CYP2A6, SMN2, KNL1, MRPL55, MORC2, ZBTB48, GCFC2, RPS17, BCCIP, PRKAR2A, TGM2, H2BC15
